# Selenomethionine

Organism: Homo sapiens
Source: Harmonizome dataset CTD Gene-Chemical Interactions
Set type: chemical
Association: gene-chemical associations by manual literature curation
Measurement: association by literature curation

Genes (31):
IFNG, IL4, KLK3, CFL2, CASP3, MAPK3, APP, GSTP1, NOS1, AR, TXNRD1, GPX1, FOS, CXCL8, SSBP1, XPA, RELA, MAPK8, TP53, NQO1, PCNA, SOD2, SLC3A1, MAPK1, CDKN1A,
HSPE1, NOS2, SOD1, SLC6A19, GSR, NME6

Link: http://ctdbase.org/detail.go?type=chem&acc=D012645
